# Rad51-like atpases (RAD51)

Organism: Drosophila melanogaster
Source: FlyBase gene groups

Members (5):
Rad51D, spn-A, spn-B, spn-D, Xrcc2

Identifier: FBgg0001597
Parent terms: subgroup of Atp-dependent dna damage sensors (DDS)
